GO term: cellular response to glucose starvation
Species: Homo sapiens
Database: Gene Ontology annotations
Description: Any process that results in a change in state or activity of a cell (in terms of movement, secretion, enzyme production, gene expression, etc.) as a result of deprivation of glucose.
Identifier: GO:0042149
Parent terms: is a cellular response to starvation
Aspect: biological process
Evidence codes: IBA biological aspect of ancestor; IDA direct assay; IEA electronic annotation; IMP mutant phenotype; ISS sequence or structural similarity

Genes annotated directly (41):
- ASNS (asparagine synthetase (glutamine-hydrolyzing)): involved in, IDA PMID:10085239
- ATF4 (activating transcription factor 4): involved in, IMP PMID:22915762
- CHKA (choline kinase alpha): involved in, IDA PMID:34077757
- CPEB4 (cytoplasmic polyadenylation element binding protein 4): involved in, ISS
- EIF2AK3 (eukaryotic translation initiation factor 2 alpha kinase 3): involved in, IMP PMID:22915762
- FOXO3 (forkhead box O3): involved in, IDA PMID:29445193
- HNRNPA1 (heterogeneous nuclear ribonucleoprotein A1): involved in, IMP PMID:25689357
- HSPA5 (heat shock protein family A (Hsp70) member 5): involved in, IDA PMID:10085239
- IFI16 (interferon gamma inducible protein 16): involved in, IDA PMID:21573174
- ITFG2 (integrin alpha FG-GAP repeat containing 2): involved in, IMP PMID:28199306
- KAT5 (lysine acetyltransferase 5): involved in, IDA PMID:34077757
- KICS2 (KICSTOR subunit 2): involved in, IMP PMID:28199306
- KPTN (kaptin, actin binding protein): involved in, IMP PMID:28199306
- MTMR3 (myotubularin related protein 3): involved in, IMP PMID:25578879
- MYBBP1A (MYB binding protein 1a): involved in, IDA PMID:21471221
- NFE2L2 (NFE2 like bZIP transcription factor 2): involved in, IEA
- NUAK2 (NUAK family kinase 2): involved in, IDA PMID:14575707; IBA
- PICK1 (protein interacting with PRKCA 1): involved in, ISS
- PLIN2 (perilipin 2): involved in, IDA PMID:34077757
- PLIN3 (perilipin 3): involved in, IDA PMID:34077757
- PMAIP1 (phorbol-12-myristate-13-acetate-induced protein 1): involved in, IMP PMID:21145489
- PRKAA1 (protein kinase AMP-activated catalytic subunit alpha 1): involved in, IDA PMID:14651849; IDA PMID:18439900; IDA PMID:34077757; IDA PMID:36732624; 2 more
- PRKAA2 (protein kinase AMP-activated catalytic subunit alpha 2): involved in, IDA PMID:14651849; IDA PMID:18439900; IDA PMID:34077757; IDA PMID:36732624; 2 more
- PRKAG1 (protein kinase AMP-activated non-catalytic subunit gamma 1): involved in, IBA
- PRKAG2 (protein kinase AMP-activated non-catalytic subunit gamma 2): involved in, IBA
- PRKAG3 (protein kinase AMP-activated non-catalytic subunit gamma 3): involved in, IBA
- RRP8 (ribosomal RNA processing 8): involved in, IMP PMID:18485871; IMP PMID:21471221
- SESN1 (sestrin 1): involved in, IMP PMID:25263562; IEA
- SESN2 (sestrin 2): involved in, IMP PMID:25263562; IEA
- SESN3 (sestrin 3): involved in, IMP PMID:25263562; IEA
- SH3GLB1 (SH3 domain containing GRB2 like, endophilin B1): involved in, IMP PMID:21068542
- SIRT1 (sirtuin 1): involved in, IMP PMID:18485871; ISS; IEA
- SLC7A5 (solute carrier family 7 member 5): involved in, IEA
- SUV39H1 (SUV39H1 histone lysine methyltransferase): involved in, IMP PMID:18485871
- SZT2 (SZT2 subunit of KICSTOR complex): involved in, IMP PMID:28199306; IMP PMID:28199315
- TBL2 (transducin beta like 2): involved in, IMP PMID:25393282
- TP53 (tumor protein p53): acts upstream of or within, IDA PMID:14744935 | involved in, IDA PMID:21471221
- UPP1 (uridine phosphorylase 1): involved in, IEA
- XBP1 (X-box binding protein 1): involved in, ISS
- YWHAG (tyrosine 3-monooxygenase/tryptophan 5-monooxygenase activation protein gamma): involved in, IDA PMID:36732624
- YWHAZ (tyrosine 3-monooxygenase/tryptophan 5-monooxygenase activation protein zeta): involved in, IDA PMID:18439900

Genes annotated directly: involved in, ISS; IEA (10):
ATG14 AXIN1 BECN1 BHLHA15 PIK3C3 PIK3R4 PSENEN STK11 TULP3 ZC3H12A

Complexes and other annotated entities (1):
- eNoSc complex: involved in, IMP PMID:18485871
